# ZNF569 (zinc finger protein 569)

Organism: Homo sapiens
Source: ChEA3 tissue library, upper GI
Content: genes co-expressed with the factor in samples of this tissue

Co-expressed genes (300):
SERPINA12, RP11-504P24.5, LLPAC-136A2.1, MTND2P11, MTCYBP14, RP11-395M19.1, DNM3, RP11-290L1.4, NDUFB1P2, CREB5, C18ORF21, ARHGEF33, RP4-682C21.2, AC073465.3, RP11-32B5.2, DEFB122, AF165138.7, OR6K1P, TRIM42, CRB3P1, RP11-727F15.14, RP11-545J16.1, OR6C71P, C2CD4D, RHBDL3,
ZNF887P, SPIN2A, OR5P3, NPM1P41, RP11-235D19.2, ALKAL2, DCST2, PCDHGB2, RP11-234B24.5, SUMO1P4, CTC-559E9.2, RP11-629B11.4, RP5-824H1.1, PHB1P18, RP11-390F4.2, RP11-51L5.5, VCPKMT, NEIL3, MUC7, RP11-391L3.5, SLC18B1, AC109829.1, BLZF2P, CTC-554D6.1, SLC16A9,
PNLDC1, ZNF442, FAM110A, KCNN2, RP11-1094M14.1, ZNF738, CCDC14, CCDC32, TET1, PABPC1P3, NSUN4, RP11-108M9.5, RAB6C-AS1, TERF1P5, CTNND2, NPHP3-ACAD11, HMGB1P41, SSX3, RPL21P6, OR8B6P, CEP44, FRG2C, TMEM128, KCNB2, MICB,
NAP1L2, MTMR2, MROH2B, FGF10, FAM169A, ZNF543, CILP2, TMX1, HYLS1, NUCKS1P1, TMEM35A, RPL5P28, RHOXF2, RP11-156G14.6, SLC26A11, CD40LG, MIP, POLR3H, ZNF726, BMP4, RPSAP13, POLR2G, DNAJC5G, FLT3, ADAM20,
EPS8, SUPT20HL2, ISCA1P1, VSTM2A, TAC1, RHEB, EEF1A1P25, CTCFL, ZNF793, RP11-204K16.1, DMTF1, CCDC112, CLEC4C, PAK3, RP11-1012A1.4, AMPH, METTL4, AURKB, TEX9, FAM184A, ORC3, DTWD1, ARL17A, SYNGR1, SPNS1,
SOWAHD, ST13P5, SGO1, RP11-462L8.2, DPH5, RASGEF1B, ZNF536, ZNF584, GTF2H2, HOXC5, LCT, DESI1, PCDH15, ST13P6, HOXA6, FAM197Y7, C21orf91, NUP85, RP11-307E17.11, RP11-406H23.5, PRSS16, FAM197Y3, CDC25C, ANKRD13C, TCL1B,
RPS2P45, RP1-302G2.5, TDP2, AC243687.1, THSD1, CLEC4D, AC060834.2, CKLF, FSIP1, CDIPTOSP, TAPT1, MYL6B, NOL12, MED27, TMEM80, FLOT1, SUZ12, CDK11B, ERMAP, NCBP2AS2, PCDHB8, TNFSF9, HTR3B, RPS8P3, SOCS6,
CFAP61, EIF2B3, AC016582.2, SCAND1, SYT12, PBK, TTC28, NUP37, IL31RA, ZNF596, PES1P2, H3-3B, FAM181A, PDXDC2P, BRD8, CCDC197, PPP1R3G, RHNO1, TERB1, ADAM22, PTPRD, SATB1, EFS, HJURP, KLHL8,
DCLRE1B, NUDT16L2P, AC007326.1, RP11-407P18.1, SLC22A11, LSAMP, TRIM3, MMP21, L1TD1, RP11-344P13.3, EIF4BP7, CDCA3, MBTD1, RBBP4, RAPGEF6, PAK1, PCDH17, EIF3M, RP11-846F4.6, PCSK4, MPHOSPH8, MRPL40, HMGB1P1, RIPPLY3, ZNF853,
TBC1D19, NRBP2, CLGN, BTN2A3P, RPS4XP10, VENTXP4, APOLD1, PYURF, CFAP418, RP11-389O22.4, VWCE, TMEM91, SGCB, DNAAF19, PRDM9, PLEKHA6, TTC9C, C1orf52, GTSE1, RP11-362F19.2, MCHR2, AC097713.5, RP1-95L4.3, PCGF1, HMGN1P18,
APELA, RP11-462B18.1, MTCO1P53, VSX1, AP4B1, PMS2P2, ZNF860, NMNAT3, KNSTRN, AHI1, ZNF626, ERICH5, ZNF428, ZNF154, ACTG1P17, ZNF366, FAM187A, PNKP, MAD2L1, CTD-2026D20.3, GPN1, RAD51B, SYTL3, CTC-539A10.7, ALDH2,
ZRSR2, TVP23CP1, MED28, RPS4XP13, PLEKHG2, BTBD3, CREB1, C3P1, RP5-859M6.1, RP11-44M6.3, PBDC1, BRS3, APOC1, RP11-328J14.2, SLC13A1, SDCBPP2, KIR3DX1, RP11-96C23.11, SDAD1P1, PGAP2, DNAJC19, ZNF836, AC023908.1, FUNDC2, CFAP97
